Gene set: positive regulation of mRNA processing (GO:0050685)
Species: Danio rerio
Database: FishEnrichr library GO Biological Process 2018
Set type: genes annotated to a Gene Ontology biological process

Genes (10):
- tra2a (transformer 2 alpha homolog)
- rbmx (RNA binding motif protein X-linked)
- dazap1 (DAZ associated protein 1)
- cirbpb (cold inducible RNA binding protein b)
- dhx37 (DEAH-box helicase 37)
- sf3b4 (splicing factor 3b, subunit 4)
- celf4 (CUGBP, Elav-like family member 4)
- tra2b (transformer 2 beta homolog)
- celf3a (cugbp, Elav-like family member 3a)
- cirbpa (cold inducible RNA binding protein a)
